Organism: Schizosaccharomyces pombe
Source: PomBase single-locus phenotype annotations

Genes whose perturbation gives this phenotype (2):
- gcn2 (eIF2 alpha kinase Gcn2): gcn2-T818A,T823A (amino_acid_mutation, Not assayed or wild type, Western blot assay) PMID:23671279
- pmo25 (mo25 family protein Pmo25): pmo25-35 (amino_acid_mutation, Not assayed or wild type, western blot used in manual assertion) PMID:16096637

Phenotype: decreased protein autophosphorylation during vegetative growth
A cellular process phenotype observed in the vegetative growth phase of the life cycle in which the occurrence of autophosphorylation of one or more specific proteins, or of specific protein sites, is decreased.
Identifier: FYPO:0003298
Synonyms: reduced protein autophosphorylation during vegetative growth
Parent terms: is a abnormal protein autophosphorylation during vegetative growth
